cytoplasmic stress granule assembly
Dictyostelium discoideum, Gene Ontology annotations

The aggregation, arrangement and bonding together of proteins and RNA molecules to form a cytoplasmic stress granule.

Identifier: GO:0034063
Parent terms: is a membraneless organelle assembly
Aspect: biological process
Evidence codes: IBA biological aspect of ancestor

Genes annotated directly: involved in, IBA (6):
atxn2, cotA, DDB_G0277957, DDB_G0281279, DDB_G0292914, ddx6
